Set: Strychnine
Species: Homo sapiens
Database: Harmonizome dataset CTD Gene-Chemical Interactions
Link: http://ctdbase.org/detail.go?type=chem&acc=D013331
Set type: chemical
Association: gene-chemical associations by manual literature curation
Measurement: association by literature curation

Genes (7):
- CHRM2 (cholinergic receptor muscarinic 2)
- CHRM3 (cholinergic receptor muscarinic 3)
- CHRM4 (cholinergic receptor muscarinic 4)
- GLRA1 (glycine receptor alpha 1)
- GLRA2 (glycine receptor alpha 2)
- SCN5A (sodium voltage-gated channel alpha subunit 5)
- SLC22A2 (solute carrier family 22 member 2)
